MP_ARTERIOSCLEROSIS
Mus musculus, MSigDB 2026.2.Mm, Mammalian Phenotype Ontology

thickening, hardening and/or loss of elasticity of the walls of arteries

Exact source: MP:0003991

Members (20):
Prkcd Kl Scarb1 Shc1 Tlr4 Apoe Hps1 Pon2 Pon3 Ldlr Nos2 Mpo Igfbp6 Tk1 Lpo Klf15 Pon1 Tnfsf4 Rora Carmn
